Organism: Mus musculus (genes given as human orthologs)
Source: Harmonizome dataset Allen Brain Atlas Adult Mouse Brain Tissue Gene Expression Profiles
Set type: tissue
Association: gene-tissue associations by differential expression of gene across tissues
Measurement: gene expression by in situ hybridization

High expression (656):
DNM1, SPO11, RAB28, PIP4K2C, TNF, SREK1, NDUFS3, ELP1, VPS45, SHE, CHCHD3, SERPINI2, DIP2C, KCNJ11, SYS1, WIPI1, RSL1D1, MIB2, RRP15, ZNF226, CXCL6, TBC1D22A, FCRL1, RFX6, KRT5,
TAF1A, SEC24D, NSUN7, ZMAT2, ZBTB10, IFT20, MPHOSPH10, ONECUT1, TBC1D21, SERINC4, FAM114A2, PLOD2, DCAF13, CCDC169-SOHLH2, MORN2, ZFTA, PJA2, CXXC1, DUSP4, ELMO2, PLCD3, UBQLNL, ZBTB17, FBXO25, ZNF799,
RPL17, TRPC6, DBNDD2, CLP1, SP1, YTHDC1, NSF, SMARCA5, KIAA0232, PDS5A, CD2, VGLL2, TANC1, RASL10A, MFSD1, ZNF383, MECP2, API5, DGKA, CCAR1, CRACR2A, MTCH1, GFRA4, SIN3B, RNF141,
ST18, LRCOL1, TRIM38, ST3GAL6, BBS10, UNC5A, CRY1, LZTR1, THNSL2, ODAM, DIMT1, CLCF1, CDC23, MBD3, ANAPC16, NARF, MED17, ZNF205, LDAH, ATL2, BZW1, RPRD1A, ZNF566, GTF2F1, PLCG1,
PHIP, FAABTP, KCNJ3, NUDT13, HEY1, MVP, RNASE11, MROH9, RANBP6, WDR75, FUCA1, DRD5, BTN2A2, NUP214, SLC4A7, ADGB, WDR77, DUSP7, SRRT, SLITRK3, NXT2, ARSJ, MECOM, DDX41, CDK7,
TOLLIP, PIAS2, GCDH, DUS3L, MFN2, MED16, UNKL, KRT81, KLF13, BCL10, INVS, DSG4, OR10P1, RAB11A, REEP2, IGFALS, AVPR1A, SAFB2, ZNF280D, CFAP96, CCR2, TRIT1, BABAM2, TYW5, PAX3,
SEPTIN12, RFX2, TTC36, FAM217B, GTSF1, UBE2D1, RPL18A, NPRL3, GPR160, LYST, RTF2, SPOCK3, PPP2R3A, RLN1, EMSY, MICOS13, TDRD5, DTL, CARMIL1, GPN1, PPRC1, RAP2B, ACOT13, BPTF, MCM6,
ADRA2B, PDE4DIP, MAU2, SLF2, UBXN1, RAMP1, RNF122, ASXL1, ZFPM2, H2BW2, GRAMD2B, ICAM1, SF3A3, ARID1B, TBC1D20, SPSB2, LMX1A, MRPS9, AGXT2, PSD4, LTAP1, LRP2, COPZ1, FABP4, CTSA,
MAK16, SLC30A7, ZNF512B, NTAQ1, MARCHF11, HAGH, SLC25A42, NCK1, CSF2RA, WDR26, YWHAG, CCDC47, EYA4, CYP7B1, IGBP1, LRP6, SLC25A16, PLA2G1B, FAF2, SARS2, UQCC4, PDE3A, FNDC3A, FFAR3, TTC4,
OR4C3, CCDC38, SLC5A8, PTK6, GJD3, TOE1, SPON1, MAP2K4, HTR4, CNOT6, PDZD11, PPP1CB, F2RL2, NTNG2, NOL4L, PPIE, CBR4, MKRN2OS, SHISA7, SNTB2, KLHL32, CCDC12, LYG2, NCOA3, CHORDC1,
PMS1, LENG1, ADCY10, ZCCHC7, CCR10, DCPS, VPS13C, MRPL1, ZNF606, UBALD1, SEC23IP, KCTD6, SBF1, ERGIC2, CCDC73, TULP1, TMOD2, POLG, GCAT, ABCA12, NDUFS4, NOB1, KLHL7, SGSM2, MNT,
RPTN, ZNF689, FSIP1, CDC40, C19orf18, CRLF1, RC3H1, DSP, CTTNBP2NL, LY6D, BPIFB6, GID4, MYO15A, INTS14, WDFY1, BLOC1S6, EZH1, SHPRH, LTB4R, TDO2, SENP2, CERS6, SPEF2, IL10, NINL,
CTNNB1, WRNIP1, PCGF6, ATXN7L2, SLC26A1, HSPA2, SLC5A12, SYCP1, PCCB, CCNL1, PIP4K2A, KLHL9, VCF1, CRYZL1, NAA40, EHD1, PPP1R3B, MARK2, CYB5D2, DDX28, BCL7A, NRN1L, ZFP37, SLC24A3, DHRS7B,
ZNF592, ITGAM, ZC3HAV1, TMTC4, CIITA, KLF14, TCF12, IQGAP3, SPATA25, GNG10, MED13, SMARCD1, SGCG, RHBDL1, ZBTB6, OR1J1, KRT15, GPBP1, SLC15A4, FCRL5, DRAXIN, DPT, RPL27, SLFN12L, NFKBIB,
TAS2R10, VGLL1, PRDM5, LRFN5, TMEM266, ISLR2, AP1S2, LAPTM5, OR51E1, P4HB, HDGFL2, GPHA2, CTSF, FAM162B, IFT54, DPM2, NPR2, PITX1, C6orf62, THOC2, PRMT6, SLC7A14, STXBP6, WDR91, HYAL4,
BCL11B, ERCC6L2, NUDT11, FBH1, COMMD1, GLIS3, RELCH, IPPK, TMEM243, TMPRSS3, LMCD1, PCK1, CDH24, GANAB, OR6N1, NUCKS1, RBM15, GMNC, PPP4R2, TDP1, WDR64, VPS4B, TAB2, MRPL3, KLHL28,
EPHA7, ZMYM2, PPP4R3B, CBX1, MCOLN1, TRIM9, TTYH3, TBX22, ANXA10, STX2, CLVS2, LENG9, FRMD8, NOP58, ZNF846, SYT5, LRRTM4, NR2C2, OR3A3, TRIM40, RCC2, NFIA, FBXO47, EEF1AKMT2, ABI1,
SLC25A34, SRSF10, C1orf174, ITPKA, PTPN11, TRIM59, ALDH1L1, GLRX2, PRDM11, SALL4, SOX14, INSIG2, OR4N5, ESRRB, C9orf43, CNOT3, SHKBP1, INSC, UBALD2, ZNF616, ANGEL2, B9D2, HECTD4, MFAP4, RNF169,
SMARCAD1, MMP13, KBTBD11, NEURL2, KIZ, MAD2L1, LRRC1, RRAS2, TIAL1, LMNB2, FYCO1, ZCCHC24, OR7C2, DDX31, MBD5, GGA1, PRPS1L1, SESTD1, CNNM1, RGS6, OR14J1, RNF19A, DOT1L, MFSD8, COL16A1,
HEBP1, CAND1, SORBS1, MRPL30, PRSS45P, VN1R4, FARS2, STON1, TMEM263, PPP1R11, AMBRA1, DTWD2, PLBD2, KDM4C, ARL14EPL, CDNF, MMP28, SNX15, ZBTB20, LRP1B, INTS6, C4orf46, IGSF3, PCDHB8, TTC8,
USH2A, MATCAP1, TSKU, EMG1, BLZF1, LTBP4, SENP6, LYPLAL1, CCDC51, LCT, NTF3, RPS26, GPR55, HEPACAM2, SSRP1, SLC2A2, RAP1GAP2, SYCP2, SCP2D1, PROX1, PDYN, POP4, LMTK3, GZF1, BTBD2,
LINGO2, GAMT, TTLL10, SKIC8, MIEF2, TMEM68, RTCB, RIN3, PELP1, SIPA1L3, SHISA9, ARK2N, UBQLN2, RAPGEF5, OR2V2, PAPLN, SLCO4C1, MEX3D, APOLD1, CIRSR, MDGA2, EHMT1, MAFF, MYNN, EP400,
CNKSR2, CFAP107, RNF133, SZT2, KRTDAP, LRRK2, PLAUR, SPMIP10, TAFA2, TRIM11, POLDIP3, MMD2, MAGEH1, GYPC, SLC12A5, C14orf39, CMTM2, SFMBT1, HMOX2, SMOC2, PLIN1, SLC29A4, CUL3, TCF7L2, TEX264,
GJB4, SIPA1L2, SPATA33, FBXO9, ABCC4, CBFB, CCDC178, TCP11L2, MTHFD1, TNFAIP6, SEC11A, USP35, TMC7, TAOK1, RPTOR, ZNF436, SMARCD2, GGT7, PTP4A1, GLP1R, GPD2, PDCD1LG2, DHX32, GEMIN6, ZNF726,
DCTN2, PCDHGA8, GPC4, FBXO24, CRX, POLR2A, VWF, DUSP22, SLC6A13, ADRA1A, ZKSCAN5, MIER2, AHCTF1, AQP3, STK32B, UBE2E2, WWTR1, FABP1, MSH3, ZNF711, C7orf25, PIGH, TMEM74, INTS12, PSMF1,
MRGBP, TANC2, WDR38, SUMO2, LLGL1, CEACAM20, MEIOB, HEPHL1, ZDHHC12, ESCO2, SQOR, NAA25, TIMM9, CAPN6, EXD1, KDM6B, POLR2J, SNAP23, INPP5B, PCMTD2, CALU, NFKB2, NRIP2, RINT1, FLCN,
PARP2, RHOT1, HECA, TRAF4, CBFA2T3, MYL9

Low expression (462):
CRIPTO, CREB3L3, FASLG, KMO, INHBC, FBXO17, CFAP68, SLC46A1, ZNF438, GABRA6, NELFE, ZNF623, GLMP, MTHFD1L, IL17B, SLC68A1, LDOC1, CCR9, MS4A6A, ZRANB3, REX1BD, SMC1B, STIL, PLCE1, TMEM185B,
TM6SF1, BTN1A1, SLC16A5, ALPG, MYH4, C12orf60, MSGN1, SLC4A11, PAICS, OSGIN1, ZC3H12C, GSDMA, NKPD1, TREM1, SLC35F6, OR13A1, CENPH, ACADSB, B3GNT7, SYPL2, TP53RK, AP3S2, TAP2, KPLCE, CRACR2B,
NTN3, HSF2, STOM, SLC44A4, AGRP, CFAP20, DDX6, QPRT, CYB5B, NUAK1, F2, DLX1, IL7, TIMP1, SH3BP5L, ZNF446, ZFP69, CCDC78, HMOX1, TMEM53, LARP1, MARCHF3, MAP3K11, TMEM117, CRYBB1,
FANCG, DCDC2, NDST2, ZDHHC5, CBLC, TIMD4, CD320, CPAP, SHH, VARS2, MORN3, TMEM240, TAS2R31, CASK, ALDH1L2, HYAL3, CIMAP1A, IFT56, EPB42, TERF1, GPR141, PANX3, NAA16, IL1R2, GMDS,
CDC34, CD19, SOX6, VPREB3, YAE1, FAM124A, BTK, HPGDS, SLC51A, FKBP7, AOX1, PLET1, PNPLA2, FGF6, ZBTB7C, POU2AF3, CTHRC1, EPB41L5, LYZL1, MCRS1, GSC, CGRRF1, TMEM97, CUL7, COL7A1,
CCDC54, RASSF7, HAO1, LILRB3, KHDRBS3, HDC, USO1, KCNE2, ACADS, ODF2L, TMPRSS11D, F9, SLC45A2, SCFD2, SPRYD4, NBEAL2, GNMT, LIFR, MTHFR, INTS4, SRBD1, TADA2A, TIMM22, IPO13, RSPO3,
RABL2A, STAP2, ADH7, RGSL1, FBP2, PTK7, COL22A1, SNRPD2, ELOC, EXOC5, PRDX4, DHRS11, PLA2R1, C12orf56, FGD2, UBE2A, ZBTB2, CDX2, TRMT10A, AVEN, OTUD4, ORMDL3, DHH, MRGPRE, CNOT4,
LPAR3, RBP4, WNT4, ANKRD35, B3GNT8, SYNC, RGS11, MRPS12, C17orf67, PEX5, CHCHD4, CFAP298, BAHCC1, RASL12, OSBPL1A, HOXA3, TXN, FIGNL1, SPMAP2L, OPRD1, TC2N, TSSK3, NCAPG, TTLL12, BCORL1,
ETV6, SPMAP1, CFAP58, SCRG1, AADAC, D2HGDH, ARMC8, STON2, TAS2R7, SFTPC, ABCB11, PATL1, DAB2IP, SLC2A10, ZDHHC13, MRPL27, CALML5, CCDC70, COL4A4, DNASE2, TMEM45B, SNX8, FUCA2, SLC25A20, SSR4,
TXNRD2, ARL4A, TMEM267, NFE2, NEGR1, FNDC3B, KIF23, ENOX2, CCDC83, PSTPIP1, NUP43, ADAM32, HSPA14, SF3A1, ZFP42, SPATA32, SP7, CMC2, PCDHA6, MRPL32, CTLA4, SVIL, KPRP, CEP41, TFE3,
MCHR1, PDIK1L, CCN4, ANKMY2, S100A9, TMEM215, BCL2L10, GBP7, FAM227A, HTR3B, GATA5, RUNX1, NIBAN1, SPC24, KARS1, HEXD, SEPTIN14, EFHC2, SLC41A3, CHST4, TRIB1, COA4, FILIP1, HPS1, ZNF879,
KRT7, RNF115, ABHD2, TMEM168, LCN9, RBBP8, GALNTL5, PLBD1, EMCN, LRRC14, TRIML1, PGM2, PRG3, LCK, TLR6, PRELP, HEATR6, CDCP2, DPEP3, TOX3, CPA1, DNAI3, MEF2B, ROPN1L, KRT84,
CD274, ANKK1, OSR1, MYBPC3, GPRIN2, SCGB3A2, TFEC, CNR2, UBE2F, FHAD1, PPCS, TAS2R13, FBXO16, PPP1R16A, WBP4, HOXB1, AIMP2, CENPQ, SESN2, NXPH4, ART4, TEX261, PCMTD1, PSMD12, SH2B2,
TMLHE, CDYL2, SCN9A, IAPP, EVX1, CASKIN1, GCNT1, PKD2L2, ARHGAP25, MST1R, PRR9, E2F8, CCL22, GNPDA2, SFXN5, TLR1, FGL2, MZF1, TENT5D, MAP2K1, ACACA, CDC37, VTA1, PTPRR, JAML,
STX17, MYD88, HIP1, DHCR7, TCL1A, IMPA2, FRG1, ERMAP, THUMPD2, GFUS, TLE6, MYL2, PHB2, L3HYPDH, MACROH2A2, FBN2, CREB3L2, SLC27A3, ELAVL1, FOXD1, EIF2B4, SUPT6H, PHEX, DERA, ZFYVE19,
PKD1L2, INTS8, HOGA1, DSC3, SPATA31G1, ATP1A1, APOC2, LOC100130301, CFAP263, COQ8B, TRIM27, XKR7, RPP21, CCDC77, PRDM6, REG1A, CLN3, ANXA4, ARF1, METTL22, RFTN2, BTBD9, CXCR5, PIGX, SOCS6,
ZNF618, CHST10, NSMCE1, PIWIL4, POU2F1, STOML2, CLCN6, PIK3R5, C3orf52, ZNF473, KDF1, SLC5A1, FDFT1, UBL5, COL5A2, SYNPO2L, ACACB, CREB1, APLP1, TRIM60, PRSS56, CRH, OTOL1, ARPC2, ASF1A,
PTH2R, RNF7, UFSP1, SLC5A7, SFRP1, TBATA, KRCC1, SIRT4, CCDC32, NDUFAF1, CRIP3, RDH11, LY6G5C, ANAPC13, TMEM143, CNGA2, SRGAP2, RAB7A, ALDH16A1, SEMA3E, DRC10, SMTNL2, FBLN7, APOA2, DAPK2,
CXCR1, SMG1, SLAMF7, PIR, SERP1, RFC3, CFAP65, TMEM61, TNFRSF13C, UQCRC2, C1GALT1, TRAPPC5

Gene list: reticular formation of CoPD
